Organism: Homo sapiens
Source: Harmonizome dataset TISSUES Curated Tissue Protein Expression Evidence Scores
Set type: tissue
Association: protein-tissue associations by integrating evidence from manual literature curation
Measurement: association by literature curation

Genes (2167):
ADAM9 CXCL10 ALG1 CENPA C5AR2 CHTF18 ACD ATP1B1 CTTNBP2 CXCR4 CAPZB ACBD3 CBARP BLOC1S3 CD40 BIRC8 CYP4B1 ATP5F1E ALDH1A2 ANXA8 C1D APOL2 COQ10A CNST BCL2L2
CLIC1 ARSB AQP8 ATG4D CARD8 CFAP70 CAPN1 CSK C2CD2L ARMCX3 AMHR2 C5orf15 AGO1 CEP350 ALKBH2 ANKRD13D ATP2C2 CCT6B CLEC2B CYB561 CXADR BCORL1 CLDN14 CD24 CNIH1
BSG ANXA1 CATSPER1 AP4S1 C16orf78 CSNK1E CCL13 AVEN ADD1 CTRB2 ADAMTS18 ZNG1E CGB3 CDK14 C1QTNF9B AIMP2 ATP6V0A1 BCKDHB CEACAM19 AHCYL2 CPSF1 CETN2 CGREF1 CASS4 CIART
ADH1B HIKESHI AARS1 CEL ACTL9 CHMP5 CHST2 CANT1 BCL2L12 COA1 ATP11B COPA CSNK1A1 ADGRF2P C8orf44 ADCY5 CEBPG BICDL1 APBB1IP CRY1 COX7C ACOT9 CLCNKA AREL1 B3GLCT
ABHD17AP1 AKR1B15 CETN3 CCNE1 CENPM ARHGEF15 BMP7 CLK4 ALDH1B1 ABHD15 CSNK2B ATP12A CCNL1 CCNP CNTN4 ATP11C ADAM12 CPXM2 ARHGAP4 BMX COPE BCKDHA FIMP1 ATP6V0D2 CAPN11
CIB4 CCKBR CEP170 CHMP4C CXCL12 CGGBP1 CAPG CLCN5 CYLD KYAT1 CLCN7 ALMS1 BRD8 GOLM2 BCLAF3 ANKRD54 ARHGAP29 C6orf120 CD200R1 COX6A1 AMIGO1 ATP6V1G1 C16orf46 CCDC61 AKT1
CNOT8 CGNL1 ARFIP1 ANAPC4 CAMKK1 BRPF3 COX18 ATXN7 COG4 AQP6 ASPG ATP8A2 ANKRD37 ASB14 ACP4 ATG4C ATPAF2 ATP6V0E2 ARHGEF12 BRAF CHRNA7 COA4 ARL17B BMF ACE2
CAT CRYAB ARVCF COA7 CD68 BEAN1 CHML ASXL1 CCDC40 CDH5 AAMP CCM2 CSF3R CRYBG3 CST3 CHAF1A CARHSP1 C2orf69 AATF ATL1 ARF6 ALPK2 ACADVL CLDN2 C1QTNF7
C2CD2 ACVR1B AK8 COL16A1 BSND CARD17P CERS2 ALKBH6 CD9 AKIP1 BAP1 AIF1L CBL CHD9 ATP2B1 CMTR2 CHD3 CCDC8 CASQ2 AKAP10 CLEC12A B4GALNT2 CARF CATSPERG BAZ2B
CUL4A CHTF8 CALCA AKT3 CALU BACH1 ABCB7 ARL6IP1 FLACC1 APPBP2 ADRB2 C20orf141 COA8 C1QTNF6 BCKDK CABLES1 CHORDC1 CNOT11 AFAP1L2 CFAP45 ARL15 CNOT6L COL7A1 ADAM28 CES2
CES1 APOL4 COL15A1 CTAGE4 COL9A1 COMT SPACDR BANF2 COLGALT1 BCL2L13 ARV1 TERB1 CMTM4 ARL13A CRP CRACR2B CSRP1 CEP131 CDC42EP1 ATG101 CLK3 CCNL2 ATF4 ATXN2 COL4A3
CNOT7 CUZD1 AKTIP AMBRA1 CAPZA2 ABHD16A CRYBG1 CCP110 ATP13A3 BCL7C ALKBH3 CDON ACTR6 ABCA2 CDK2 CORO1A CLEC3B CYB5R2 MTRFR ABCE1 CHST9 ADCK1 AOPEP CTDNEP1 COPZ1
ANKRD7 ACBD4 CFDP1 ATP6V1D BLOC1S2 CCNA1 CPEB1 CCPG1 ARHGEF16 ACR AGBL2 CNIH4 BRMS1 CTDSP1 CENPN A1BG CDC37 CLOCK C1orf35 CHRDL2 CDS1 ABL2 ADRM1 ABCB1 ACE
UTP4 CSHL1 ACSL4 ARID1B BMPER ALB CLINT1 CYGB CLDN12 CA7 CHRM3 FAAP24 ANGPTL4 CSNK1D ADCY9 COL18A1 CLDN10 CBLB ARHGAP11B BICC1 ASS1 ADARB1 ARF1 ADAM29 CD2BP2
CPNE4 CEBPZ CERKL AMIGO2 ALKBH7 CREB1 ANKMY2 RHEX CACUL1 ATG5 ARFGAP2 ASB17 ANKRD49 CBX8 APPL1 ANAPC1 B4GALT5 ACER3 COA3 ARL2 ABI3BP ANO6 ADAMTS13 CLEC10A CSE1L
BCL6B ADGB CDADC1 CCDC90B AMPD2 CLCN3 COX6B1 CWC27 ARMC1 CCL2 CIPC BCL2 CCT3 CTNNB1 CSDE1 ANKRD12 CD34 C1orf56 CHMP4A ABCB5 CASP8AP2 COQ10B ACTG1 ALDOA ACAT2
CSPP1 ATE1 RTL10 ARIH2OS CSRP3 ARHGAP19 BTG3 KASH5 POPDC1 KYAT3 ALDH8A1 ARMCX6 CHPF AZIN1 TCIM ODAPH BZW2 BRPF1 ADI1 AMACR ADCY4 ASF1B AKAP14 CHST14 ARAP1
CANX CSAG3 CLDN15 CHLSN CIB1 CLSTN2 CDKN1C CKAP5 COX20 CAPZA3 BRIX1 BET1 ACTBL2 CCDC87 AQP2 CC2D1B CLC AKR1E2 CDC42EP4 CTNS CXCL16 AIMP1 ACTRT1 AP4E1 ACAD10
CD274 CAPNS1 CALCOCO2 BDH1 CD59 ARFGEF1 BLOC1S6 ACTR8 CPPED1 CASP5 ABCC13 CCNK CHURC1 ARMC7 ADCY10 CYP2A6 ARHGAP20 ATAD5 CTNNAL1 CYP27B1 AP2M1 COLEC10 UQCC4 AKAP8L BAG6
ADAM15 ANKS1A CAPSL NAXD ANAPC2 ARID5B CYP2C9 CMIP ATP2C1 CDK5 ANP32A CAP1 CRAT C6orf89 ATF6 CDK13 C9orf57 ANGPTL1 CEP120 ARL17A ARL14EP FAAP100 ARHGEF26 ADAM30 ASPM
CHUK APMAP CYB5D1 ADAT1 BAG3 CCT5 BLCAP BCAT2 AKAP11 DEUP1 CHAD ADAM32 CIZ1 CIRBP ACVRL1 CORO7 CDCA5 BRIP1 BRMS1L CD300LF CTSV ARL1 BTN3A2 ADCY6 CTSD
C1orf159 ATP13A1 CLASP1 CDC26 COL17A1 SGF29 CPSF6 AHCY CENPU CERS3 ABHD2 CFTR CCZ1B CEND1 CRYZL1 CRTC1 BTRC COMP CREG1 CPM ARL3 BTN3A3 ADCYAP1R1 CH25H COCH
AJUBA ABHD14B ACOT1 ATF2 CLEC3A CDK19 ARNT2 ABT1 CCDC66 BDH2 ARFGEF3 ANTXR1 COL28A1 CALD1 CNOT10 ATP6V1B2 RMP64 ARMCX1 ARNT CMSS1 LINC02903 APOBEC3G CDH13 ASIC3 BRCA1
GRK2 CFAP65 BDKRB2 B3GNT1 CNNM4 BBS4 COASY CCDC88C CDKN2C ARRDC3 CHCHD1 ATAD3A CUEDC2 MIA2 CDK20 ATG7 CHMP4B CTAGE8 ADAD1 DNAAF19 AACS AMMECR1 CALML4 AVPR2 CRY2
AKAP13 CEP68 CHERP ARMCX2 CDY2A BRSK1 CYP4V2 CXorf66 ANXA2 BRF2 ATXN1 CADPS2 CREB3 ABCC8 CYP4A22 CPXM1 ATG4A APOM CALB1 CYB561A3 CCT8 ANKAR CSGALNACT1 AK9 CCDC137
CBX3 ATM BAIAP2L1 ADPRM BICD2 CASC3 CEP295 CBX1 ANKRD20A1 ALDH9A1 AGFG1 ARHGAP22 CFLAR ALG9 ARGLU1 CARD14 ANLN ATG12 FAM174C APLN COIL BTG4 BOLL CCND3 ATP6V0B
ARID5A COPS7A CCDC184 ANP32E CCDC134 ARPP21 AMOTL1 CHTOP CPO CYB5R3 CHD6 ARMCX4 CCDC91 CHST4 BBX CPVL CCND2 CYP2C8 CCNYL1 COG7 AHSG ABCG2 CPSF4 ALCAM ALS2
ASTN2 ARL6IP6 APCDD1L CDK8 CMYA5 BOD1 CBX2 ADORA3 CCDC39 AFAP1 ARF3 C1QL3 AEBP2 CCDC9B BMS1 AR IRX2-DT COPS4 ASNSD1 CEP72 CLPTM1L ATP10A COPS8 ANXA6 CAPN3
CFAP263 CDR2 AP3B1 CISH ATXN1L ABCC3 BABAM2 CXCL9 ALAS2 CDH24 AFTPH CEP57 CCDC136 CAPN14 AFF2 ARAF CDH1 CRYGB CTCF CCNB2 CYB5B KNL1 B4GALT3 ACSL3 CELSR2
ACBD5 ACACB CHCHD4 CCNDBP1 CYBRD1 PCOTH ANKRD20A3P CHST1 CA2 ADIPOR2 CACNA1H B3GALT1 CCDC86 CDC45 BEX2 ATP8B2 CDV3 CCR7 CCNE2 ADAM33 AKAP12 GPAT3 BLID ACAD8 ADK
AGTR1 APH1B ABHD12B BARD1 CEP162 CTSA SOFU1 ATP4A CD44 CBLL1 BBS1 C5orf46 CLN6 ACVR2A CPE COG1 COQ3 AFAP1L1 ARFGAP3 ACOT13 VPS50 AIDA AGXT2 ANKRA2 ATP6AP1
ATRAID CDC14B ANK1 CISD2 ARL4A ASMTL CENPW COL4A2 CKAP2 CHFR CAB39 ANKZF1 ATF7IP CFL2 ATP5IF1 ARHGAP26 CLCF1 CST8 CAPN10 ACP6 COL6A5 BPIFA3 CNTN2 CTRC AKAP6
CSMD3 APLP2 ADRA1A CAMK2B CTPS2 ATRIP CGB8 ACER2 COPG1 CD55 INTS11 SPEM2 ASB8 CYLC1 COPB2 CACHD1 BCL2L15 CCNB3 BZW1 ALPL CWF19L2 CELSR3 AP5M1 CXCR1 ANKRD17
CLNS1A CEP112 CEP135 CEPT1 CCNI BANP ALDH5A1 COTL1 BNIP1 BCLAF1 CYREN ARFGAP1 ALKBH5 CEP76 BTBD6 BMPR1A CDK5RAP2 CTU2 ARMC9 CLCN2 BCOR CHST15 ABLIM1 CD302 BAIAP2
CXCR2 CSNK1A1L AGAP1 ATP6V1E2 ADAMTSL5 ACTR5 ACOT4 CEP85L CRH ATG13 CGN CTNNA1 ADGRE1 CAV2 APOBEC3D AGMAT ATG9A C1orf115 ALDH18A1 CDIPT BYSL ARID3A ACAA2 ARL6IP4 ARHGEF28
ARSK AP2A1 ARID4A AIF1 AP1M1 ADAMTSL4 COG5 AADACL2 CXCR3 AGA COX4I2 CEP95 CDC14C CHMP3 ARHGEF17 CCZ1 ATP5MJ ANKLE2 AKAP4 ARHGAP17 CMAS AFF1 CD69 CPLANE1 ABCC1
CSTF1 CEP170B QTGAL AKIRIN1 CDY1B CD151 CT83 CACYBP ARHGAP42 ART5 ANAPC15 C6 CTU1 CORO6 CDKN2AIP ANKFY1 CLDN19 CSTB ACSM2A ABCB9 ASB2 JHY AMPH CLDN5 ARID1A
AP1AR CUL3 CPA5 CATSPERE DGLUCY BPIFB2 CAPN2 ASB3 CDCA7L ACSL1 ADGRF5 BRI3 ARHGAP30 ARHGAP23 BEND7 ATP6V1H ACTB ACSM3 ASB9 CERCAM CDC14A CXCL5 TSLIG2 SPACA9 ANO4
PRMT2IP CDK17 CEBPB CRKL CUTA COLEC12 AIG1 ALDH3B1 C1QTNF9 CTR9 ADAM20 CDK5RAP3 CHAMP1 CXCL1 ARL8A ARHGAP25 CYB5R1 CDC20 CA5A CYP19A1 SPOUT1 ASRGL1 CCDC80 BMP8B AP1S2
CEACAM21 ABCB8 ALS2CL CNNM2 AMZ2 CLDN1 CCDC181 CTNND1 ARSD CRYZ POLR1G ANXA4 COL23A1 ACTL8 CAMKV ATP7A CENPI CDC42BPB CSNK2A1 CDCA2 COBL CRIM1 AURKC CFAP58 CAMSAP2
ASB5 CABLES2 C18orf32 AHSA1 AKAP17A CARS2 ALG6 C19orf18 AGTRAP CBR1 ANP32B BMPR1B ODR4 APBB1 CAAP1 ADNP2 CNN1 CDYL ZNG1A APEX1 CHRDL1 CARS1 BIN1 CHD8 ANKRD11
CEP128 CDH12 BIN3 CATSPERD ASB1 APEH ARHGEF7 ACLY CNNM3 CDC5L CASK CBFA2T2 AUH CREB3L4 C1QTNF5 CCNB1IP1 ACOX2 ABHD11 CTSH ANXA11 BNIPL CDNF ARID3B ARHGEF3 COX6B2
CD209 ACOX3 CHMP1A ASCC2 BIRC7 ANKHD1 ADGRG2 AHNAK2 AKR7L BRD9 CSTA EMSY AP2B1 CWC15 ATF7 BCL9L CSRNP1 CEBPD COL6A2 AKAP3 CSH1 ALKBH4 AP3M2 GPAT4 CHCHD6
BSPH1 CPQ AURKAIP1 IFT38 CPNE8 AGGF1 CDIP1 ACP3 ACAD11 C2orf15 AXL CHIA CAPRIN1 CXXC5 AFF4 BASP1 CTNNBL1 BCAR1 CPT2 CTAG2 ATG2B BRD1 ABCA12 AMD1 CUX1
CDK5RAP1 CSNK1G2 CRYGD ATR AKNAD1 C1GALT1 CNKSR1 ARL2BP ACYP1 CDC34 ARFIP2 CDCA8 CMC2 ANAPC13 CCRL2 CALM3 CLEC1A ANXA8L1 ADM5 CATSPERB APOBEC3F ODAD1 AMOTL2 BOD1L1 CELA3A
BBS5 CFAP52 COMMD1 FAM241B AQR APOA1 ACTR1A COX7B ABHD4 CGA CRNKL1 AK6 CAPN15 CLDN8 CD320 AQP5 APAF1 BORA ARHGAP21 COPS3 CCDC25 CHD2 CDHR1 BAGE3 CPZ
CELA3B ASAH1 BIRC2 ARHGAP8 MISO1 BHMT2 BTN1A1 CUL1 CUL2 ABCC12 ALPI ABCF3 ADGRF4 AXIN1 APTX CALM2 ARPC1A AURKB CDAN1 CXCL8 ARHGAP33 AHRR CERT1 COPS5 ODAD2
CYP27A1 CDH6 CASR CAB39L CSF2RA CLASP2 CNOT3 AZI2 CTSF CABIN1 CDC42 CTDSPL2 CFAP298 CDC7 ATF5 ALG13 CEP70 C1GALT1C1 AZGP1 CSN3 AUP1 CCSAP BSPRY CIT CA11
CACTIN COX4I1 API5 ACTA1 ADPGK BIRC6 ADAM18 ADNP CACNA1G CNPPD1 BIRC5 CEP97 AFF3 BPHL B4GALT7 CCNO APOL1 CSN2 CHAF1B CGB7 ATP8B1 ARFGEF2 S1PR3 CRIP2 ABCF2
CCNI2 CDKN1A CRIPT CCDC14 CTIF SPATA31H1 CNPY3 BLOC1S4 CDC25C CRISPLD2 BBS9 ACTL6A COL6A3 ALDOC ABCC5 BCAS2 C1QL1 APOLD1 BLVRA ANAPC5 WASHC3 CHRFAM7A CPXCR1 ASAP1 BUD13
ATP2A2 CALCR C1orf87 C9orf78 BANF1 CALCOCO1 CPNE5 AK3 CHPT1 ATP6V0A2 CMA1 CLEC2D FSAF1 CETN1 CTPS1 ATF1 ANKRD13B AP1M2 CBFB COL4A5 CYFIP1 AP3S1 CD99L2 ASF1A CCDC62
C4B ABHD13 CAD TEKTL1 ATP5F1B ACO1 ASPHD1 ABLIM3 CPAMD8 COG3 COG8 CTBP1 CRK ACKR3 CLK2 CENPC CCDC6 ATOX1 RLIG1 CHKA ADCYAP1 ASB7 BTBD9 ARSA CMTM7
ARRDC4 CXXC1 ALG5 CHD1L CENPS AKR1C1 CYP4F8 ATXN10 CLN3 CORO1B ACYP2 B3GALNT1 BCAT1 CTDP1 CDC73 ANKRD28 CDK11A ABCC11 ASPSCR1 APRT AKR1D1 ADAR BOLA2B CES4A AKIRIN2
CREB5 CLIC3 BIN2 APOBEC3B COQ7 CFAP410 BDP1 BOP1 ACSBG1 CDK15 CLEC7A ABCC4 ACTRT2 CSNK2A2 CLCC1 CTSZ AKAP19 CRAMP1 CILP CDS2 CCSER2 CHST3 BTBD7 CDY1 CTSB
CDK5R1 CCAR1 MTRES1 NCBP3 CEP19 CCDC51 CLDN7 AHNAK CDH3 CRELD1 CPEB3 ATAD2 CFAP68 ANO10 ACSS3 ACIN1 TLE5 CAMSAP3 ABHD1 ASAP3 ACTN4 ADRA1D CD33 CDC42EP2 ARFRP1
ASCC1 ACP2 CFL1 ATP5F1C ACOT2 ACSS2 ASNS CCNT2 CTBP2 AGBL3 CAMK2G CMTR1 CYP4F22 CRYBA2 ASAP2 CITED1 AKR1A1 CDK18 CAPZA1 ANKS6 HDHD5 CNN3 CKB BARX1 CYP39A1
COXFA4L3 BMP4 CREB3L2 ATG4B AGPAT3 CRIP1 CTHRC1 BCAS3 CDCA7 CD63 BUB1 ATP8B3 AGK CSMD2 ARPC5L ANO1 CTTN BAG1 CEP104 ADAM10 BRD3 APOL6 BPIFB1 CSF1R CAMKK2
CCNT1 AHI1 ATG16L1 CAMTA2 ASPH CMTM5 CD70 C19orf12 ARL5A ATL2 CLTA AKAP5 APBA2 CAMK1D BUB3 AP3D1 CYP4F2 AHCTF1 COA6 ARL8B AP1S1 CABYR CPS1 BUB1B CBX4
ANKEF1 ANK3 CDC123 BOLA2 CEP164 ACOX1 ADA ATG9B B3GNT3 ANAPC11 CABS1 CA5BP1 COMMD5 CKAP2L CENPO AMER1 AVPI1 CATSPER2 BTBD2 CLEC4M C10orf90 ADRB3 C14orf180 AANAT BTN2A1
CYP4A11 ABHD10 CCT2 CIAPIN1 ANKMY1 CBR4 CLGN CDT1 BRAP CD83 AQP11 ABHD17C CCDC50 CEP152 ATP6V1A ARF5 AKR7A2 VSIR ADO CLPTM1 ALAD CD109 ABCC10 ART3 CGB5
CLMN APOBEC4 ARHGEF40 CLUH CNOT1 ADH7 CD300LG CHMP2B ARHGAP11A AASDHPPT CST6 BCL2L11 ALDH3A2 ARHGAP12 DMAC2L ACTL7B BLZF1 ABHD17A CCNG1 CLSPN COMMD4 ATP6V0E1 SLF1 AKT2 CMBL
CAMK2D CS AAMDC CMPK2 APBA3 BRD2 TMEM266 ANGPT4 AKR1C3 CTCFL C2CD5 ARL6IP5 CWC22 BNC2 CENPE CLEC4E B4GALT2 DIPK2A ABR CTNNA2 ALG2 VPS35L ATP9B AHDC1 ATP2A3
CA12 ATOH8 CRHBP BRDT ABCA7 CUL4B ADCY8 CHCHD3 BNIP3 CYP11A1 B3GAT3 ABL1 AAK1 CRTAP CD52 ACRV1 CNBP C19orf47 AKR1C8 CHIC1 CHMP7 COX15 CLPP CHD7 INTS13
CENPP AHSP APOBR ABCA5 ABHD17B ARHGAP27 ALDH7A1 CCND1 B4GALNT3 APOL5 C1QBP BRS3 CLTCL1 ARHGEF9 COL4A4 CAMSAP1 C1orf52 BMPR2 CENPF BMAL2 AVIL ANP32D ABTB2 ADAM7 ALDH3B2
CNDP2 COL14A1 CRTC3 AHCYL1 BCAM CENPL ATP5MG CA4 CHMP6 ACSM5 BCL9 C14orf93 COX17 ABHD12 AAGAB CREM ADCK5 B2M CTBS COL4A1 BMP1 CDKL5 ACAA1 ATL3 CCN2
CEP250 BTC CDKAL1 ACVR1 ACSL5 ARG2 ALPP CELA2A ARL4C ARMH4 ANAPC7 CD2AP ARF4 CACNB3 ACMSD CBR3 BAHD1 CMTM6 ATP5MF CLN8 BCAR3 BROX COX16 COQ9 CC2D1A
CLASRP ACBD6 ANKRD13C AOC3 CSTF3 CDC37L1 ARID4B BNIP2 ADAM2 AKT1S1 APOL3 COG2 CHEK1 C11orf68 CYLC2 ANKRD6 AHR ANXA5 CSTF2T ACTN1 CENPV CENPB CBX6 ANGPTL2 CDSN
CALR3 BARHL1 ATXN7L3 ATP5PD CNPY4 DUSP15 ANKRD33 BRF1 A4GALT ATP1A1 CDCA3 CDKL3 AKAP1 CDC40 BRD7 CNN2 CUL9 BRME1 ARHGAP10 ACOT7 CD276 CORO2A CRTC2 COL5A1 CENPQ
ASPA BCL7B CRISP3 CHID1 CHSY3 BACC1 BET1L ABCC2 DEPP1 CYP1A1 COL4A6 AKR1C2 APC BCO2 BAZ2A GCNA CCDC59 ATP1A2 CRYM GET3 CLU CLIC5 CCDC92 ATAD3B ARHGAP39
CDC42EP3 ASH2L CNTNAP3B AGR2 CREBRF SPRING1 ATG10 BCR CDK9 CASP4 AQP1 AGTR2 ADRB1 CCDC110 CRB3 FMC1 CEP63 ARPP19 APOH CYP7A1 CMTM2 CSTL1 ACSL6 CEP85 BCCIP
APOO CHDH CD84 CEP44 CTH CTRB1 PAXX ARHGEF5 CYB5R4 CCDC70 CCNH CELSR1 MTNAP1 ACAD9 C3orf18 CDKN1B CSH2 CDCP1 CLDND1 CAMP CEP170P1 ANKRD13A CTSS C18orf54 ADAM5
CLIP1 C4A ADAD2 ADD3 BRCC3 ASXL3 ATP1A4 CNOT2 CDH16 ATP6AP2 CCDC107 CMTM1 C19orf33 COPS6 BACE2 ARHGEF11 CCDC167 CNEP1R1 ADRA2C BRWD1 BHMT ATF7IP2 CWF19L1 CTAGE1 ADGRA2
ASL ARHGEF39 CLN5 CHD5 CENPT CLEC1B ACT ARRB1 ARHGAP35 CKLF CSNK1G3 CD46 CDC42BPA ACAP2 COQ8B CCNA2 ARID2 CAPN6 ACTR1B CCNB1 ARMC12 CA9 AP2A2 CCDC125 CPSF7
CNOT4 ADAM21 CASP9 C2CD3 CCL11 CALCRL ANKRD34A BCL2L10 ATP5F1A CREBZF COPRS CD300A ARHGEF2 AMFR CSF1 DMAC2 ATAD3C CDH2 AIFM1 ARHGAP1 BTD CUL5 CALR CDC16 C11orf52
C2orf66 ZNG1C CARNS1 ALPK1 ANKRD46 BRAT1 ATN1 CA14 ANGPT2 ASCC3 CAND2 AK7 BBOX1 APRG1 ADGRB3 COX7A1 CPNE3 AQP3 COL5A2 BBC3 ATAD2B BTK CFH AP3M1 ALYREF
C6orf62 CPT1C BBS2 C3orf38 ARRB2 APH1A ASZ1 DIPK2B CCAR2 CALHM3 AASDH CLP1 CPD CLCNKB BATF2 BEGAIN COQ8A ABI3 EPOP ADAM17 CTC1 CNTROB APEX2 AADACL3 ALDH1A3
ATIC ASB13 CUX2 B4GALT1 AMPD3 BECN1 ATP5PF ACTG2 ASH1L ANKRD26 CAND1 CCNY ARHGAP36 CNNM1 ARMC10 ATG14 COBLL1 ARHGEF10L CSRP2 CLPB ARHGAP5 CC2D2A ADD2 ABCA8 COL3A1
CDH10 CD36 CLIC4 COL13A1 CEP55 ACSS1 COPS7B ATP5PO CDK2AP1 CMTM3 AVL9 C9orf72 C1orf198 CSAG2 CPEB4 CDC6 BCL2A1 AURKA ADM2 ATG2A ACADSB AGTPBP1 COL6A1 CAP2 ACSF2
CYB5A C1QL4 ATXN3 ATP5ME ARPC4 ATP6V0A4 ABCF1 CCDC88A BTBD1 ACTR10 ACP5 COL1A2 ALKBH8 ERG28 CRCP BFSP1 CIRSR CDC23 ACO2 ADHFE1 CD86 ARSL CAPS2 CDK10 ALPG
ADAMTSL1 CD27 BST2 ATAD1 ASIC1 CYP4F12 ANTXR2 CLPSL1 AGAP3 BAZ1B C14orf119 CAPRIN2 APC2 BCDIN3D CHAT CTTNBP2NL CPSF2 ARHGEF1 CDK16 CCDC180 ATXN2L BMP2K ADPRHL1 AUNIP ATPAF1
MCUB AGRN CRISP2 CKAP4 AP5S1 AP2S1 CST9L ARL4D CSN1S1 CPOX FNDC11 CEP41 ADAM11 BAX AGBL1 APBB2 C11orf87 CHRAC1 ARAP3 CSTF2 CLK1 TRMO CREBBP CNKSR2 COLEC11
CAST CCDC126 CDC27 CYP2U1 BPTF BBOF1 CARD19 CFD CYP27C1 ADGRG1 CEP57L1 ADGRG6 A2ML1 BRD4 APPL2 AMY2B ABCD1 ACTA2 ABI2 CRABP2 CELF2-AS1 ARMC6 ALDH1L2 ADGRE5 CD99
COPB1 C2 CALM1 ACOXL CTSO CHD4 FAM194C AMOT CDC25B ATP1B3 ACAP3 B3GALNT2 CD58 ARHGEF6 ANKRD27 CENPH COL5A3 CAV1 APLP1 CCIN AGFG2 ATRX CEP290 CUL7 ACP1
AP1G1 ABI1 ANXA3 AAAS BCL7A CHD1 ANKIB1 AK2 CASZ1 CYP4Z1 CDK1 RUSF1 BRWD3 ALDH16A1 COL9A2 ATMIN ADSS1 BCAP29 ACACA AKAP8 CINP ARSF ASTE1 ASXL2 CDK7
CTXN3 ADAMTS7 BABAM1 AGPAT2 CLIP3 COX7A2L ARL6 CELF1 CDK12 AGPAT5 CIC AOAH CBX5 CD47 ALG3 AMBP CKS1B BNIP3L CTSL AKR1B1 BAGE2 CRISPLD1 BLM APLF ALDH4A1
KAT14 ANKRD23 CMKLR1 ADM CLPX CNTN3 CLTC ATP2B2 ACTL7A ARHGEF10 CEP192 BAZ1A AGBL5 ANKH BAG2 ATP6V1B1 CPSF3 ARHGEF18 CCDC9 ACSBG2 ARHGAP44 CLDN6 ADRA2A SPMIP6 BAD
ARCN1 CASKIN2 ARHGDIA CHEK2 MACIR CCDC47 CHCHD7 CLDND2 ARMC3 CACFD1 ALDH3A1 MAIP1 CPNE2 ADAMTS6 LTAP1 A2M AGPS

Gene set: urogenital system
The urinary system and genital system considered together. (BRENDA Tissue and Enzyme Source Ontology, BTO_0003091)
